abnormal embryonic neuroepithelium primary cilium morphology
Mus musculus, Mouse Genome Informatics, Mammalian Phenotype annotations of single-gene genotypes

any structural anomaly of the primary non-motile microtubule-based structures of the embryonic neuroepithelium which are typically short and straight, project apically into the neural tube lumen, and play an essential role in Sonic hedgehog (Shh) signalling and neural tube patterning

Identifier: MP:0013213
Synonyms: abnormal embryonic neural ectoderm cilium morphology; abnormal embryonic neuroectoderm cilium morphology; abnormal neural tube cilia; abnormal neural tube cilium morphology
Parent terms: is a abnormal embryonic neuroepithelium morphology; is a abnormal nonmotile primary cilium morphology
Child terms with annotated genes: decreased embryonic neuroepithelium primary cilium number (7)

Genes whose perturbation gives this phenotype (6):
- Atmin (ATM interactor): Atmin<gpg6>/Atmin<gpg6> PMID:25294941
- Cdk20 (cyclin dependent kinase 20): Cdk20<tm1.1Jegg>/Cdk20<tm1.1Jegg> PMID:28817564
- Cep55 (centrosomal protein 55): Cep55<em1.1Hyli>/Cep55<em1.1Hyli> PMID:33475699
- Dync2i2 (dynein 2 intermediate chain 2): Dync2i2<tm1Blnw>/Dync2i2<tm1Blnw> PMID:28379358
- Dynll1 (dynein light chain LC8-type 1): Dynll1<Gt(EUCE0287d04)Hmgu>/Dynll1<Gt(EUCE0287d04)Hmgu> PMID:25294941
- Intu (inturned planar cell polarity protein): Intu<dtm>/Intu<dtm> PMID:25774014

Further genes annotated to more specific terms (7):
4933427D14Rik, Cc2d2a, Ccp110, Cep152, Cep164, Ppp1r35, Tctn3
